familial hemiplegic migraine 1
Mus musculus, Alliance of Genome Resources disease annotations

A familial hemiplegic migraine that is commonly associated with cerebellar degeneration and has material basis in heterozygous mutation in CACNA1A on 19p13.

Identifier: DOID:0111181
Synonyms: familial hemiplegic migraine 1 with progressive cerebellar ataxia; familial hemiplegic migraine1 with progressive cerebellar ataxia; Familial Hemiplegic Migraine, Type 1; FHM; FHM1; MHP1
Parent terms: is a cerebellar ataxia; is a familial hemiplegic migraine
Evidence codes: IEA electronic annotation

Associated genes (3):
- Cacna1a (calcium channel, voltage-dependent, P/Q type, alpha 1A subunit): implicated via orthology, IEA based on CACNA1A (Hsa), cac (Dme)
- Cacna1b (calcium channel, voltage-dependent, N type, alpha 1B subunit): implicated via orthology, IEA based on cac (Dme)
- Cacna1e (calcium channel, voltage-dependent, R type, alpha 1E subunit): implicated via orthology, IEA based on cac (Dme)
